Gene set: mir616
Species: Homo sapiens
Database: Harmonizome dataset GeneRIF Biological Term Annotations
Description: microRNA 616. microRNAs (miRNAs) are short (20-24 nt) non-coding RNAs that are involved in post-transcriptional regulation of gene expression in multicellular organisms by affecting both the stability and translation of mRNAs. miRNAs are transcribed by RNA polymerase II as part of capped and polyadenylated primary transcripts (pri-miRNAs) that can be either protein-coding or non-coding. The primary transcript is cleaved by the Drosha ribonuclease III enzyme to produce an approximately 70-nt stem-loop precursor miRNA (pre-miRNA), which is further cleaved by the cytoplasmic Dicer ribonuclease to generate the mature miRNA and antisense miRNA star (miRNA*) products. The mature miRNA is incorporated into a RNA-induced silencing complex (RISC), which recognizes target mRNAs through imperfect base pairing with the miRNA and most commonly results in translational inhibition or destabilization of the target mRNA. The RefSeq represents the predicted microRNA stem-loop. [provided by RefSeq, Sep 2009] (NCBI Entrez Gene Database, 693201)
Set type: biological term
Association: gene-biological term associations from literature-supported statements describing functions of genes
Measurement: association by literature curation

Genes (2):
- MIR616 (microRNA 616)
- TFPI2 (tissue factor pathway inhibitor 2)
